Organism: Mus musculus
Source: Enrichr library MGI Mammalian Phenotype Level 4 2024
Set type: genes associated with a phenotype
Resource: http://www.informatics.jax.org/

Genes (9):
Efnb2 Hbegf Zfpm2 Ackr3 Adam17 Galnt1 Gja1 Plce1 Hey2

Gene list: Thick Pulmonary Valve MP:0010601
